Gene set: neuroblastomas
Species: Homo sapiens
Database: Harmonizome dataset GeneRIF Biological Term Annotations
Description: A neuroblastic tumor characterized by the presence of neuroblastic cells, the absence of ganglion cells, and the absence of a prominent Schwannian stroma formation.. A common neoplasm of early childhood arising from neural crest cells in the sympathetic nervous system, and characterized by diverse clinical behavior, ranging from spontaneous remission to rapid metastatic progression and death. This tumor is the most common intraabdominal malignancy of childhood, but it may also arise from thorax, neck, or rarely occur in the central nervous system. Histologic features include uniform round cells with hyperchromatic nuclei arranged in nests and separated by fibrovascular septa. Neuroblastomas may be associated with the opsoclonus-myoclonus syndrome. (From DeVita et al., Cancer: Principles and Practice of Oncology, 5th ed, pp2099-2101; Curr Opin Oncol 1998 Jan;10(1):43-51)|A common neoplasm of early childhood arising from neural crest cells in the sympathetic nervous system, and characterized by diverse clinical behavior, ranging from spontaneous remission to rapid metastatic progression and death. This tumor is the most common intraabdominal malignancy of childhood, but it may also arise from thorax, neck, or rarely occur in the central nervous system. Histologic features include uniform round cells with hyperchromatic nuclei arranged in nests and separated by fibrovascular septa. Neuroblastomas may be associated with the opsoclonus-myoclonus syndrome (MeSH). (Experimental Factor Ontology, EFO_0000621)
Set type: biological term
Association: gene-biological term associations from literature-supported statements describing functions of genes
Measurement: association by literature curation

Genes (54):
- ADCYAP1 (adenylate cyclase activating polypeptide 1)
- ADCYAP1R1 (ADCYAP receptor type I)
- AKT1 (AKT serine/threonine kinase 1)
- ALK (ALK receptor tyrosine kinase)
- ALX3 (ALX homeobox 3)
- ANG (angiogenin)
- BIRC5 (baculoviral IAP repeat containing 5)
- CA9 (carbonic anhydrase 9)
- CASP8 (caspase 8)
- CASR (calcium sensing receptor)
- CD44 (CD44 molecule (IN blood group))
- CDON (cell adhesion associated, oncogene regulated)
- CHD5 (chromodomain helicase DNA binding protein 5)
- CHRM1 (cholinergic receptor muscarinic 1)
- CHRM3 (cholinergic receptor muscarinic 3)
- CTNNB1 (catenin beta 1)
- EPB41 (erythrocyte membrane protein band 4.1)
- EPO (erythropoietin)
- EPOR (erythropoietin receptor)
- GRP (gastrin releasing peptide)
- IGF1R (insulin like growth factor 1 receptor)
- ING1 (inhibitor of growth family member 1)
- INSRR (insulin receptor related receptor)
- KDR (kinase insert domain receptor)
- KIF1B (kinesin family member 1B)
- KIT (KIT proto-oncogene, receptor tyrosine kinase)
- LAPTM5 (lysosomal protein transmembrane 5)
- LMO4 (LIM domain only 4)
- MAPT (microtubule associated protein tau)
- MIR181A1 (microRNA 181a-1)
- MYC (MYC proto-oncogene, bHLH transcription factor)
- MYCN (MYCN proto-oncogene, bHLH transcription factor)
- NCAM1 (neural cell adhesion molecule 1)
- NDRG1 (N-myc downstream regulated 1)
- NF1 (neurofibromin 1)
- NGFR (nerve growth factor receptor)
- NTF3 (neurotrophin 3)
- NTRK1 (neurotrophic receptor tyrosine kinase 1)
- NTRK2 (neurotrophic receptor tyrosine kinase 2)
- NTRK3 (neurotrophic receptor tyrosine kinase 3)
- PDPN (podoplanin)
- PHOX2B (paired like homeobox 2B)
- PIK3CA (phosphatidylinositol-4,5-bisphosphate 3-kinase catalytic subunit alpha)
- PROX1 (prospero homeobox 1)
- RASSF1 (Ras association domain family member 1)
- SHC3 (SHC adaptor protein 3)
- SKP2 (S-phase kinase associated protein 2)
- SSTR2 (somatostatin receptor 2)
- TERT (telomerase reverse transcriptase)
- TP53 (tumor protein p53)
- TWIST1 (twist family bHLH transcription factor 1)
- VEGFA (vascular endothelial growth factor A)
- YEATS4 (YEATS domain containing 4)
- ZAR1 (zygote arrest 1)
